NR1I2 (nuclear receptor subfamily 1 group I member 2)
Homo sapiens, ChEA3 tissue library, endocrine glands

Content: genes co-expressed with the factor in samples of this tissue

Co-expressed genes (300):
OR2H1, POU5F1P2, RHOXF1P2, AC005102.1, SYCN, RP11-498M14.2, FCF1P3, TRGV7, FMO8P, RP11-451M19.2, MED28P4, RPS3AP50, USP12PX, RP11-963H1.1, PDCD5P2, RP11-430C1.2, RP11-218F4.2, RP11-224O19.5, RP11-578F21.3, CLEC20A, HNRNPA3P11, RP11-61F5.1, RP11-413E6.11, RPL3P13, RP11-4M23.7,
RPS3AP42, RPS27P20, RP11-1217F2.1, RPL23P10, RPL12P5, RP11-453D16.1, RPL23AP27, RP3-461P17.6, RP11-219H23.1, HSPE1P23, IL17B, CTC-425K20.1, RPL7P55, RP5-849L7.1, RP11-298A10.1, RP11-484D4.3, RP11-136H13.2, RP11-293D9.2, AHCYP3, HIGD1AP3, SNRPCP6, RP11-616L12.4, RP11-560I19.2, AC007390.4, RPL23AP88,
RP11-337C18.4, RP11-45P15.2, SPCS2P3, TRMT112P6, RP11-552E4.2, RPL30P3, PSMC1P6, MTND6P19, MTND5P21, MTCO3P11, RP1-212G6.4, OSTCP5, ARID3C, RPL36AP53, RPS20P1, SNRPGP5, HMGN2P41, BCRP4, ZAR1L, RPLP2P1, PRAMEF17, KCNMB3P1, AP1B1P1, RP11-478C6.5, RP1-249H1.3,
HIGD1AP14, CICP18, RP11-321A17.3, RSL24D1P11, BCAP31P1, RP11-141C7.3, ZNF72BP, RP11-574M7.2, RP11-432B6.1, FAM27D1, HMGB1P26, RP11-428L21.2, CTC-432M15.3, RPL23AP49, AC024937.6, CTD-2299E8.1, RPL21P136, RAD51AP1P1, RP11-166N6.1, MTND5P14, RPL23AP23, CLEC18C, HNRNPCP8, RP11-147I11.1, GJA6P,
RPL21P66, RP11-386M24.4, TMEM256P2, RPL10AP5, RP11-568J23.1, EGLN3P1, ELOCP2, HMGB1P18, RPS3AP40, RP11-522B15.1, RP3-509I19.6, CTB-47B11.1, RP4-800M22.1, TBCAP2, VN2R10P, STARD6, RP11-364B14.3, MEIOSIN, RPSAP33, RPL30P14, RP11-182I10.1, RPL23AP67, LSM3P5, RP11-106J23.1, MEIG1,
RPL32P34, ZBTB8OSP1, RP11-561N12.2, RPL26P31, RP11-98E6.1, OR1J1, RP11-72H11.1, RPSAP57, RP13-128O4.3, RP11-267M23.6, RPL18P11, RP11-480G7.2, RP3-406A7.5, KLHL1, RP11-548K12.6, MRPL50P4, RPSAP55, MED28P8, RPS3AP30, RPL23AP60, RP11-1109M24.13, RPS15AP6, RP11-374M1.10, HK2P1, AL022237.3,
RP11-163E9.1, RP11-462D18.2, CH17-39B16.1, RP11-483K5.2, OR7E162P, SUPT4H1P1, AC104634.3, RAB11AP1, RP1-95L4.3, LYLDT1, RP11-18B16.1, AC007383.6, RP11-216N21.1, CTD-2315A10.1, R3HDM2P2, RPL15P21, PAGE4, AF196972.4, RP11-481A20.10, PGAM1P10, AC055733.1, MCFD2P1, DHH, AC009502.1, APOC4,
AURKAP1, ACTG1P22, TUBB3P1, CETN4P, AC021876.4, LAPTM4BP1, RP11-654E17.2, RP11-572F4.1, PRELID1P4, SDR16C6P, RP11-689J19.1, SLC22A13, RP11-114M5.3, RPSAP23, RP11-384B12.2, RP11-259P15.4, AC005300.5, ATP6V1G2, PAQR9, RPSAP25, MSL3B, ATP6V1G2-DDX39B, RPL23AP16, RP11-198M15.1, EBLN2,
VN1R2, AC104076.2, BTF3P7, SPATA31E3P, RP11-335G20.7, RP11-537I16.2, RPS3AP33, RPL3P10, TRIM74, RP11-344H11.5, RP4-635A23.4, CTD-2349P21.1, RP11-423E7.1, AC007163.1, GOLGA6L3P, SNRPCP2, AL137860.1, RPL5P7, EIF4BP5, AC008694.2, RPL6P30, SLC44A3, PTGES3P1, MTND5P6, MTND5P7,
LOXL3, AC066615.1, FOXR1, RP4-641G12.3, PPIAL4D, NPM1P51, RPS3AP9, AC016142.1, AC104981.1, AL133335.1, TAS2R15P, SPACDR, EIF1P7, STPG2, CTRB1, AC073063.10, HMGB1P46, UBA52P6, AP000349.1, AP000349.2, CTD-2290C23.2, FAM86KP, RP11-1415C14.4, GHC-210E9.2, RP11-15E18.5,
CTD-2518G19.1, SPINK4, RP1-81D8.4, POGLUT2, SEC14L1P1, OR52T1P, TCP1P1, AC005838.2, RP11-134F2.7, TPRX1, GON7, KICS2, SPDYE21, RP11-497K15.1, YBX1P2, AC093698.1, LECT2, PTPN20, C1orf54, HSPE1P2, RPS3AP39, EEF1E1-BLOC1S5, SYT2, TNNI3, RP11-777F6.3,
AMD1P3, EIF4A1P9, AC243756.1, CTD-2587H24.4, EEF1AKMT1, KCNMB3, AC003006.7, ADGRG7, SNX6P1, PSAT1P1, EIF3LP3, MED30, RPL32P31, NOTUM, PDE6C, TBC1D19, AC097523.1, RPS12P5, RP5-1061H20.3, RP11-2H8.4, RP11-472I20.5, CCDC77, HNRNPA1P62, OR6R2P, NPM1P5
